Hepatoblast, Liver, Hepatoblastoma
Homo sapiens, CellMarker 2.0

Cell Ontology: CL:0005026
Papers: Epigenetic footprint enables molecular risk stratification of hepatoblastoma with clinical implications. Journal of hepatology 2020 (PMID 32240714)
Tissue: Liver
Condition: Hepatoblastoma

Marker genes (1):
- DLK1 (delta like non-canonical Notch ligand 1): experiment (PMID 32240714)
